# positive regulation of cell communication (GO:0010647)

Organism: Saccharomyces cerevisiae
Source: YeastEnrichr library GO Biological Process 2018
Set type: genes annotated to a Gene Ontology biological process

Genes (10):
- NPR3 (Npr3p)
- GIR2 (Gir2p)
- YAP7 (Yap7p)
- NPR2 (nitrogen permease regulating protein NPR2)
- GCN3 (translation initiation factor eIF2B subunit alpha)
- RBG2 (Rbg2p)
- RBG1 (GTP-binding protein RBG1)
- ACK1 (Ack1p)
- GCN2 (serine/threonine-protein kinase GCN2)
- GCN4 (amino acid starvation-responsive transcription factor GCN4)
